Organism: Homo sapiens
Source: Enrichr library PFOCR Pathways 2023
Set type: genes read from a pathway figure of a published paper
Resource: https://pfocr.wikipathways.org/

Genes (20):
AKP3, ALPI, ALPL, CASP3, EDN1, FADD, FOS, ICA1, IL6, ITCH, JUN, JUNB, MAK, MLKL, NLK, SELE, TNF, TRADD, TRAF2, TRAF3

Gene list: PMC7899890 F6
Study: PMC7899890
